Organism: Homo sapiens
Source: Enrichr library Transcription Factor PPIs
Set type: proteins that physically interact with the named protein or belong to its complex

Genes (22):
- TRIM24 (tripartite motif containing 24)
- PIAS1 (protein inhibitor of activated STAT 1)
- BIK (BCL2 interacting killer)
- CEBPB (CCAAT enhancer binding protein beta)
- TFAP4 (transcription factor AP-4)
- EP300 (EP300 lysine acetyltransferase)
- BCL11B (BCL11 transcription factor B)
- NR3C1 (nuclear receptor subfamily 3 group C member 1)
- UBC (ubiquitin C)
- BCL11A (BCL11 transcription factor A)
- HIPK3 (homeodomain interacting protein kinase 3)
- POU5F1 (POU class 5 homeobox 1)
- PHB2 (prohibitin 2)
- SQSTM1 (sequestosome 1)
- TRIP4 (thyroid hormone receptor interactor 4)
- TENT5A (terminal nucleotidyltransferase 5A)
- NR2F6 (nuclear receptor subfamily 2 group F member 6)
- HDAC1 (histone deacetylase 1)
- SETD7 (SET domain containing 7, histone lysine methyltransferase)
- SMARCAD1 (SNF2 related chromatin remodeling ATPase with DExD box 1)
- MYOD1 (myogenic differentiation 1)
- LCK (LCK proto-oncogene, Src family tyrosine kinase)

Gene list: NR2F2
